Compound: ECONAZOLE
Species: Homo sapiens
Database: Probes & Drugs

Targets (99):
- ABCB11 (ATP binding cassette subfamily B member 11): biochemical pActivity 4.87
- ACHE (acetylcholinesterase (Yt blood group)): biochemical pActivity 4.65; cellular pActivity 4.86
- ADORA1 (adenosine A1 receptor): cellular pActivity 4.89
- ADORA2A (adenosine A2a receptor): cellular pActivity 4.96
- ADORA3 (adenosine A3 receptor): cellular pActivity 5.62
- ADRA1A (adrenoceptor alpha 1A): biochemical pActivity 4.87
- ADRA1D (adrenoceptor alpha 1D): cellular pActivity 5.2
- ADRA2A (adrenoceptor alpha 2A): cellular pActivity 5.58
- ADRA2B (adrenoceptor alpha 2B): cellular pActivity 5.4
- ADRA2C (adrenoceptor alpha 2C): biochemical pActivity 4.85
- ADRB1 (adrenoceptor beta 1): cellular pActivity 5.01
- ADRB3 (adrenoceptor beta 3): cellular pActivity 5.28
- ALDH1A1 (aldehyde dehydrogenase 1 family member A1): biochemical pActivity 4.4
- AMPC: biochemical pActivity 4.6
- AR (androgen receptor): biochemical pActivity 5.17
- BCHE (butyrylcholinesterase): biochemical pActivity 4.76
- CACNA1C (calcium voltage-gated channel subunit alpha1 C): biochemical pActivity 4.95
- CHRM1 (cholinergic receptor muscarinic 1): cellular pActivity 5.89
- CHRM2 (cholinergic receptor muscarinic 2): cellular pActivity 5.72
- CHRM3 (cholinergic receptor muscarinic 3): cellular pActivity 6.08
- CHRM4 (cholinergic receptor muscarinic 4): cellular pActivity 6.1
- CNR1 (cannabinoid receptor 1): biochemical pActivity 4.49
- CYP121: biochemical pActivity 7.14
- CYP125: biochemical pActivity 4.93
- CYP130: biochemical pActivity 5.35
- CYP142: biochemical pActivity 5.91
- CYP144: biochemical pActivity 6.11
- CYP17A1 (cytochrome P450 family 17 subfamily A member 1): biochemical pActivity 6.49
- CYP1A2 (cytochrome P450 family 1 subfamily A member 2): cellular pActivity 6.52
- CYP2C19 (cytochrome P450 family 2 subfamily C member 19): cellular pActivity 7.4
- CYP2C9 (cytochrome P450 family 2 subfamily C member 9): cellular pActivity 6.7
- CYP2D6 (cytochrome P450 family 2 subfamily D member 6 (gene/pseudogene)): cellular pActivity 6.4
- CYP3A4 (cytochrome P450 family 3 subfamily A member 4): biochemical pActivity 6.38; cellular pActivity 7.3
- CYP51A1 (cytochrome P450 family 51 subfamily A member 1): cellular pActivity 7.3
- CYP8B1 (cytochrome P450 family 8 subfamily B member 1): inhibitor; biochemical pActivity 7.24
- DNAB: biochemical pActivity 5.19
- DRD1 (dopamine receptor D1): cellular pActivity 5.19
- DRD2 (dopamine receptor D2): cellular pActivity 5.13
- DRD3 (dopamine receptor D3): cellular pActivity 5.56
- DRD4 (dopamine receptor D4): cellular pActivity 5.26
- EGFR (epidermal growth factor receptor): cellular pActivity 4.49
- ERBB2 (erb-b2 receptor tyrosine kinase 2): cellular pActivity 4.86
- ERG11: antagonist
- FFP: biochemical pActivity 4.25
- FYN (FYN proto-oncogene, Src family tyrosine kinase): cellular pActivity 4.92
- GAA (alpha glucosidase): biochemical pActivity 4.25
- HIF1A (hypoxia inducible factor 1 subunit alpha): biochemical pActivity 4.75
- HMOX1 (heme oxygenase 1): biochemical pActivity 4.8
- HMOX2 (heme oxygenase 2): biochemical pActivity 4.31
- HRH2 (histamine receptor H2): cellular pActivity 5.8
- HSP90AA1 (heat shock protein 90 alpha family class A member 1): biochemical pActivity 6.57
- HTR1A (5-hydroxytryptamine receptor 1A): cellular pActivity 4.91
- HTR1B (5-hydroxytryptamine receptor 1B): biochemical pActivity 4.83
- HTR2A (5-hydroxytryptamine receptor 2A): cellular pActivity 5.39
- HTR2B (5-hydroxytryptamine receptor 2B): cellular pActivity 5.26
- HTR2C (5-hydroxytryptamine receptor 2C): cellular pActivity 5.06
- HTR6 (5-hydroxytryptamine receptor 6): cellular pActivity 5.13
- HTT (huntingtin): biochemical pActivity 4.95
- IDO1 (indoleamine 2,3-dioxygenase 1): biochemical pActivity 5.52; cellular pActivity 4.95
- IDO2 (indoleamine 2,3-dioxygenase 2): cellular pActivity 5.12
- KCNH2 (potassium voltage-gated channel subfamily H member 2): biochemical pActivity 5.57
- KMT2A (lysine methyltransferase 2A): biochemical pActivity 5.55
- LEF: biochemical pActivity 4.7
- LMNA (lamin A/C): biochemical pActivity 4.85
- MAPK1 (mitogen-activated protein kinase 1): biochemical pActivity 4.47
- MAPT (microtubule associated protein tau): biochemical pActivity 4.65
- MC3R (melanocortin 3 receptor): cellular pActivity 4.47
- MC5R (melanocortin 5 receptor): cellular pActivity 4.42
- MDH1 (malate dehydrogenase 1): biochemical pActivity 4.6
- MEN1 (menin 1): biochemical pActivity 5.55
- MMP9 (matrix metallopeptidase 9): cellular pActivity 5.16
- NPSR1 (neuropeptide S receptor 1): biochemical pActivity 4.9
- NPY1R (neuropeptide Y receptor Y1): biochemical pActivity 5.29
- NPY2R (neuropeptide Y receptor Y2): biochemical pActivity 4.83; cellular pActivity 5.1
- NR1I2 (nuclear receptor subfamily 1 group I member 2): partial agonist; biochemical pActivity 5.57
- NR3C1 (nuclear receptor subfamily 3 group C member 1): biochemical pActivity 4.96
- OPRD1 (opioid receptor delta 1): cellular pActivity 6.06
- OPRK1 (opioid receptor kappa 1): biochemical pActivity 5.63; cellular pActivity 5.26
- OPRM1 (opioid receptor mu 1): biochemical pActivity 4.89; cellular pActivity 5.44
- ORAI1 (ORAI calcium release-activated calcium modulator 1): cellular pActivity 4.4
- PDE4D (phosphodiesterase 4D): biochemical pActivity 4.85
- PGR (progesterone receptor): biochemical pActivity 5.44
- RAD51 (RAD51 recombinase): biochemical pActivity 4.99
- RECQL (RecQ like helicase): biochemical pActivity 5.35
- RORC (RAR related orphan receptor C): biochemical pActivity 4.95
- SIGMAR1 (sigma receptor chaperone 1): cellular pActivity 4.86
- SLC6A2 (solute carrier family 6 member 2): cellular pActivity 5.62
- SLC6A3 (solute carrier family 6 member 3): biochemical pActivity 4.84; cellular pActivity 6.13
- SLC6A4 (solute carrier family 6 member 4): biochemical pActivity 5.64; cellular pActivity 6.51
- TACR1 (tachykinin receptor 1): cellular pActivity 5.06
- TACR2 (tachykinin receptor 2): cellular pActivity 5.46
- TBXAS1 (thromboxane A synthase 1): cellular pActivity 7.54
- TP53 (tumor protein p53): biochemical pActivity 4.65
- TRPM2 (transient receptor potential cation channel subfamily M member 2): antagonist; cellular pActivity 5.52
- TRPM8 (transient receptor potential cation channel subfamily M member 8): biochemical pActivity 6.38
- TRPV5 (transient receptor potential cation channel subfamily V member 5): blocker
- TRPV6 (transient receptor potential cation channel subfamily V member 6): cellular pActivity 5.36
- TSHR (thyroid stimulating hormone receptor): biochemical pActivity 4.4
- USP2 (ubiquitin specific peptidase 2): biochemical pActivity 4.7
